sodium channel complex
Xenopus laevis, Gene Ontology annotations

An ion channel complex through which sodium ions pass.

Identifier: GO:0034706
Parent terms: is a cation channel complex
Child terms with annotated genes: voltage-gated sodium channel complex (7)
Aspect: cellular component
Evidence codes: IEA electronic annotation; ISS sequence or structural similarity

Genes annotated directly (5):
- scnn1a.L (sodium channel, non voltage gated 1 alpha subunit L homeolog): part of, ISS; IEA
- scnn1a.S (sodium channel, non voltage gated 1 alpha subunit S homeolog): part of, IEA
- scnn1b.L (sodium channel, non voltage gated 1 beta subunit L homeolog): part of, ISS; IEA
- scnn1g.L (sodium channel, non voltage gated 1 gamma subunit L homeolog): part of, ISS; IEA
- scnn1g.S (sodium channel, non voltage gated 1 gamma subunit S homeolog): part of, IEA

Further genes annotated to more specific terms (7):
scn5a.S, scn1b.L, scn5a.L, scn1a.S, scn1b.S, scn3b.S, scn3b.L
